Organism: Mus musculus
Source: DoRothEA, low-confidence levels D and E
Confidence scale: A (highest, curated) to E (lowest, predicted from motifs or co-expression)

Confidence E, positive mode of regulation (649):
0610030E20Rik, 4933424G06Rik, 4933427D14Rik, Aadat, Adam32, Add3, Adpgk, Agbl3, Ago3, Ago4, AI597479, Alg10, Als2, Anapc4, Anapc5, Ankar, Ankra2, Ankrd10, Ankrd44, Ankrd49, Apaf1, Apbb3, Arglu1, Arhgap12, Arhgap19,
Arhgap21, Arhgef7, Arid2, Armc2, Armcx4, Asb3, Asxl1, Atad2b, Atf2, Atf7, Atg12, Atm, Atp10d, Atp6ap1l, Atxn1, Atxn3, AW554918, Baz2b, Bbs1, Bbs4, BC035947, Bclaf1, Bclaf3, Bivm, Bltp1,
Bptf, Braf, Brd10, Brwd1, Btaf1, C2cd5, Capn3, Caprin2, Caps2, Carf, Catsper2, Catspere1, Ccdc14, Ccdc146, Ccdc180, Ccdc191, Ccdc30, Ccdc39, Ccdc66, Ccnl1, Ccnl2, Ccnt2, Cdc16, Cdk13, Cdrt4,
Celf1, Cenpc1, Cenpt, Cep135, Cep162, Cep164, Cep192, Cep290, Cep295, Cep43, Cep44, Cep83, Cep85l, Cep95, Cep97, Cfap44, Cfap54, Cfap70, Cfap91, Cflar, Cggbp1, Chic1, Chkb, Cibar1, Clec2d,
Clec2e, Clec2g, Clec2h, Clec2i, Clhc1, Clk1, Clk3, Clk4, Cnot2, Cntrl, Cox20, Cpap, Cplane1, Cpne1, Cpsf6, Cpsf7, Cramp1, Crbn, Creb1, Crebzf, Cryzl1, Csad, Cspp1, Ctc1, Ctps2,
Cubn, Cyp4v3, Cysltr1, Dcaf17, Dcp2, Dcun1d4, Ddhd1, Ddx17, Ddx39b, Ddx47, Ddx5, Dgke, Dido1, Dip2a, Dnajb14, Dnhd1, Dnm3, Donson, Dop1a, Dph7, Drc3, Dtx3, Dut, Dync2li1, Eed,
Efhc1, Eif2d, Elf2, Elmod3, Elp1, Engase, Entpd1, Epc1, Epg5, Epm2aip1, Ercc3, Ercc5, Ero1b, Esr1, Etnk1, Exoc1, Ezh1, Fam111a, Fam133b, Fam13b, Fam149b, Fam193b, Fam219b, Fam228b, Fancl,
Far1, Fbxl2, Fbxw7, Fgfr1op2, Fmnl2, Fmnl3, Fmr1, Fra10ac1, Fubp1, Gabbr1, Gabpb2, Gabre, Ganc, Gatad1, Gdi1, Ggt7, Glcci1, Gls, Gnrh1, Gopc, Gpatch2l, Gpatch8, Gpbp1l1, Gpcpd1, Gpr135,
Gpr173, Gsap, Gsg1, Gstm7, Hace1, Hars2, Haus3, Hdac6, Hectd2, Hectd4, Helz, Hemk2, Herc4, Hmbox1, Hmgn1, Hnrnpa2b1, Hnrnpdl, Hnrnph1, Hnrnph3, Hp1bp3, Hycc2, Hypk, Ift172, Ift20, Ift80,
Ift81, Igip, Ikbkb, Ikzf5, Il15, Ilkap, Ing5, Ino80d, Ino80e, Inpp4a, Ints3, Ints6l, Intu, Itsn2, Kansl1l, Kansl3, Katnbl1, Kctd7, Kdm4c, Khdc4, Kidins220, Kif27, Kin, Klc1, Klf8,
Klhdc1, Klhl3, Kmt2a, Kmt2e, Kntc1, Krit1, L3mbtl1, Las1l, Lats1, Leng8, Lmln, Lrch3, Lrig2, Lrrc37a, Lrrk2, Ltbp3, Luc7l, Luc7l2, Luc7l3, Lyst, Mak, Map3k7, Matcap1, Mbtd1, Mdm4,
Med12, Med23, Med28, Mettl17, Mettl3, Mgat4c, Mindy2, Mipol1, Mitd1, Mknk1, Mlh3, Mllt10, Mllt6, Mon2, Morc3, Mphosph8, Mrnip, Msantd2, Msl1, Mss51, Mterf2, Mtf2, Mtr, Mtx3, Myh7b,
Myo15b, Mzf1, N4bp2l1, N4bp2l2, Naa16, Nab1, Nagk, Napb, Ncbp3, Nemp1, Nfe2l3, Nfrkb, Nhlrc2, Nhlrc3, Nhs, Nicn1, Nisch, Nktr, Nlrp1a, Nlrp1b, Nphp1, Nphp3, Nr2c1, Nr2c2, Nrbp2,
Nsd3, Nsun6, Nudt6, Nxf1, Odf2l, Ofd1, Oga, Ogg1, Ogt, Ophn1, Orc4, Osgepl1, Otud3, Pabir2, Pabpc1l, Pagr1a, Pagr1b, Pan2, Pan3, Parp6, Parp8, Paxbp1, Pcf11, Pcgf3, Pcid2,
Pcmtd1, Pcmtd2, Pcnx4, Pde6c, Pde7a, Peak1, Pex1, Phc1, Phf11a, Phf11b, Phf11c, Phf11d, Phf20l1, Phip, Phka2, Phykpl, Pigg, Pik3c2a, Pjvk, Pla2g4b, Plcg1, Plekhh2, Pms1, Pnisr, Pnn,
Pofut2, Pogz, Polg2, Poli, Polk, Pon3, Ppip5k2, Ppp1r3e, Ppp6r3, Ppt2, Ppwd1, Prcd, Prelid3a, Prox2, Prpf3, Prpf39, Prpf4b, Prr3, Prrt2, Prss53, Psmd8, Ptar1, Ptbp2, Ptcd3, Pus10,
Pvrig, Pwwp2a, R3hdm2, Rab28, Rab2b, Rabl2, Rad52, Ralgapa1, Rapgef6, Rasa1, Rasa2, Rbak, Rbbp6, Rbm25, Rbm26, Rbm39, Rbm41, Rbm5, Rbm6, Rbmx, Rbmxl1, Rc3h1, Rcor3, Rdh1, Rdh16,
Rdh16f1, Rdh16f2, Rdh19, Rdh7, Rdh9, Rev1, Rfx3, Rhd, Ric3, Rimklb, Rnf217, Rnpc3, Rpap2, Rsrc2, Rsrp1, Rufy2, Rufy3, Rwdd3, S100pbp, Safb2, Scai, Sdr39u1, Sec31b, Sec61a2, Senp6,
Senp7, Serpina10, Setd5, Setdb1, Setdb2, Sf3b1, Sfi1, Sfswap, Sgip1, Sh3yl1, Shisa9, Sin3b, Slc25a27, Slc25a36, Slc26a11, Slc35a1, Slc35b3, Slc35e2, Slc38a6, Slc39a10, Slf2, Sltm, Smad4, Smad5, Smchd1,
Smg1, Smurf2, Snhg4, Snrnp48, Snrnp70, Sp110, Spata7, Spef2, Srrm1, Srsf1, Srsf10, Srsf11, Srsf5, Srsf6, Srsf7, Ss18l1, Stag3, Stat2, Stim2, Stk36, Strada, Stx16, Sugp2, Sun1, Supt20,
Supt7l, Swt1, Sycp2, Taf1, Tardbp, Tas2r103, Tas2r109, Tas2r110, Tas2r113, Tas2r115, Tas2r116, Tas2r117, Tas2r120, Tas2r123, Tas2r125, Tas2r129, Tas2r136, Tas2r140, Tasor, Tbc1d12, Tbc1d32, Tbl1xr1, Tcerg1, Tdrd3, Tdrd6,
Tdrp, Tet2, Thbs3, Thoc1, Thoc2, Thumpd2, Tia1, Tial1, Tlcd5, Tmem161b, Tmem260, Tnrc6a, Tnrc6b, Tpp2, Tra2a, Traf1, Traf5, Trank1, Trappc2, Trim52, Trmt10b, Trmt13, Trpc1, Trpm7, Tsc1,
Ttbk2, Ttc13, Ttc14, Ttc17, Ttc21a, Ttc3, Ttll3, Tube1, Tubgcp6, Tut4, Tyw5, U2af1, U2surp, Ubap1l, Ubn2, Ubr2, Uhrf2, Unk, Upf3a, Usp40, Usp48, Usp49, Vcf2, Vps13c, Vps36,
Vps8, Wbp1, Wdpcp, Wdr11, Wdr27, Wdr33, Wdr48, Wdr73, Wnt2b, Wsb1, Xaf1, Ythdc1, Ythdc2, Zbtb1, Zbtb25, Zbtb26, Zbtb37, Zbtb8b, Zc2hc1a, Zc3h11a, Zc3h11d, Zc3h12b, Zc3h6, Zc3h7a, Zc3h8,
Zcchc8, Zdbf2, Zdhhc17, Zdhhc21, Zfc3h1, Zfp11, Zfp12, Zfp14, Zfp160, Zfp169, Zfp182, Zfp207, Zfp236, Zfp248, Zfp251, Zfp28, Zfp280d, Zfp292, Zfp326, Zfp354b, Zfp354c, Zfp397, Zfp420, Zfp445, Zfp457,
Zfp512, Zfp518a, Zfp558, Zfp595, Zfp605, Zfp612, Zfp62, Zfp638, Zfp655, Zfp738, Zfp78, Zfp791, Zfp90, Zfp953, Zfp961, Zfp974, Zfy1, Zfy2, Zkscan17, Zmat1, Zmym1, Zmym5, Zmym6, Zranb2

Transcription factor: 4932411N23Rik (cyclin D binding myb like transcription factor 1 like)
